Gene set: PMC2902124__F1
Species: Homo sapiens
Database: Harmonizome dataset PFOCR Pathway Figure Associations 2023
Description: TLR signalling (Pathway Figure Optical Character Recognition, )
Study: PMC2902124
Link: https://pfocr.wikipathways.org/figures/PMC2902124__F1.html
Set type: pathway

Genes (11):
IRF3, MYD88, TLR2, TLR3, TLR4, TLR5, TLR6, TLR7, TLR8, TLR9, TRAF6
